MP:0003227 abnormal vascular branching morphogenesis
Mus musculus, Enrichr library MGI Mammalian Phenotype 2017

Set type: genes associated with a phenotype

Genes (22):
Adgra2, Aph1a, Arap3, C1galt1, Ccm2, Dll4, Ephx2, Fkbpl, Gipc1, Meis1, Myh9, Nos3, Ptpn12, Runx1, S1pr1, Sema5a, Tek, Tie1, Timp3, Vegfa, Wnk1, Zmiz1
